GO term: negative regulation of cellular hyperosmotic salinity response
Species: Arabidopsis thaliana
Database: Gene Ontology annotations
Description: Any process that stops, prevents or reduces the frequency, rate or extent of cellular hyperosmotic salinity response.
Identifier: GO:1900070
Synonyms: down regulation of cellular response to hyperosmotic salt stress; down-regulation of cellular response to hyperosmotic salt stress; downregulation of cellular response to hyperosmotic salt stress; negative regulation of cellular response to hyperosmotic salt stress
Parent terms: is a negative regulation of cellular process; is a regulation of cellular hyperosmotic salinity response; is a negative regulation of response to salt stress
Regulates: negatively regulates cellular hyperosmotic salinity response
Aspect: biological process
Evidence codes: IMP mutant phenotype

Genes annotated directly (1):
- RAS1 (RESPONSE TO ABA AND SALT 1): involved in, IMP PMID:20212128
